Organism: Homo sapiens
Source: miEAA, miRTarBase mature

microRNAs (1):
hsa-miR-335-5p

microRNA set: SPATA6L
